Organism: Mus musculus
Source: DIANA-TarBase v9

Targets supported by HITS-CLIP (1):
Tnks2

microRNA: mmu-miR-183-3p
